Organism: Homo sapiens
Source: Harmonizome dataset TargetScan Predicted Nonconserved microRNA Targets
Set type: microRNA
Association: target gene-microRNA associations predicted using nonconserved miRNA seed sequences
Measurement: association by computational motif search

Genes (415):
BIRC5 BICDL2 THBD TMEM221 OPHN1 TGFBI CNTD1 CYLD ISCA1 NDRG4 VCF2 ADAMTS19 ITGB3 TBX21 GAB3 PRKACG TRPC5OS GALNT14 MTMR11 RHEX ZNF396 ERCC8 HAPLN4 CYP2A13 CLASRP
RASA4 DEPTOR SLX9 GPR162 TOM1 POLR2L ZNF706 DISP3 CDT1 TBX6 ESR1 CYP27C1 ZNF263 CCDC141 MRPS35 SLC30A10 SOX6 SEPTIN8 FGFR4 MCHR1 PLIN3 LY9 BRAT1 UNC93A KCNH8
OTOP2 VAV1 P2RY2 CD5L KANK3 ABTB1 CD274 TADA3 FAM167A ATF7IP2 SLC29A1 ADGRE5 NLRX1 PHOSPHO1 CALHM5 HUWE1 HDAC11 ARHGAP45 CD6 PLBD2 MBLAC1 CYSRT1 TBC1D25 MUC6 CDCP2
ZNF449 RYK ADGRG3 CHMP6 TMEM63A TMEM125 EFR3B CACNB1 NCLN LIM2 GORASP2 HID1 YY2 LRCH1 LRRC10B FERMT3 ABCB8 ZNF704 REL SPDYE5 SPDYE6 SPDYE1 SEC16B ZMAT2 LPCAT3
ARID1B CD8B PRCD ST6GALNAC4 PTPA MYADML2 SEC22C GPR62 PTPN14 EFS PEX14 ACP2 PTGES2 TBX3 BET1L TRAM1 KCNJ5 GJD4 BLOC1S3 COL6A1 ADAMTSL2 ADAMTS15 APAF1 TJAP1 EPN3
PAK6-AS1 AK2 C2CD4C SDC1 OAF KIDINS220 SIGLEC1 MFRP PGLS NR2E3 MAPRE1 SHISAL1 PPP5C RHOV PRKACA ZFP41 NIT1 MAGIX TMEM40 PNP SPDYE3 GRAP FBRS NMUR1 TMEM94
PALD1 SLC26A11 ALDH16A1 KCNQ1 APOBR GRM4 AREL1 GJB4 LRG1 CHD3 MAP3K3 MUM1 SEC24C NOVA2 UNC13D FAM219A CSPG4 ACTMAP MOB4 AP2A2 CSDC2 SH3PXD2B HSPE1-MOB4 ASRGL1 SFRP5
KDELR1 GFER GGA1 MFNG SPATA2L KCNJ9 SIN3B MCAT ARHGAP5 DUSP3 DPM2 MAGEE2 SFXN2 TEX261 BMF NRXN2 SEC14L2 MXRA8 MLXIPL CORO6 KLHDC7B KNCN RHOBTB1 AK1 SLC27A4
LINC02694 PXDN LAT HCAR3 NT5M MARK4 WSCD1 AP1B1 ZDHHC11 NLRC5 ADAM12 FAM168B TRIOBP GPRIN1 RAPGEF3 ALPP ANKS1A ENSA UPK1B FGF14 RNF38 LRTM2 RRP7A HCAR2 CRB2
PIK3R5 DTNBP1 MADD ALKBH4 FAM78A WDR1 CTF1 RNF180 HMGA1 AGPAT2 KIF3B STUM KSR2 RS1 ACER2 GNL1 LTV1 TMEM235 LINC02897 PAX1 COL4A2 ATP6V1A ZNF502 GLDN PHAF1
TDP1 SLC25A25 CLEC2D MAP4 SPIRE1 MMEL1 KIAA1217 NFATC4 R3HDM4 DAAM2 PDE4DIP POLDIP3 ALPK3 IRX2 STAT2 ZDHHC18 SLC6A15 SLC12A7 GPSM1 ZRANB1 TP53BP2 VPS72 C1orf94 CFAP74 TLR7
SWAP70 DISC1 MGAT1 QSOX2 NUDT16 POU2AF1 UBE2G2 TMED3 SIAH3 KMT5A GSG1L GATAD1 ALG2 SCN4B ASB6 FKBP1B C3AR1 CNTN2 MYO1E RNF220 NPTX2 TRIM26 SLC6A11 CYP11B2 ESPN
CTNS TANC2 LARP1 HERPUD2 TRIM66 LRCOL1 CDH1 KLHDC8A YY1AP1 LOXL4 C6orf89 SERPINA3 ASB9 RAD54L RBM47 WTAP RBPMS UBL4A LSG1 TGM2 ATP1B4 CCDC80 IL10 PHACTR4 COA8
TNFRSF11A RIMKLB C22orf46P RAB38 DCAF8 CDH23 MAB21L3 CD99L2 WTIP FLT1 GTPBP3 RXRB USP51 ZNF10 ARL16 GALM ECSIT WDR82 MSL3 HJV CHD2 PPP6R2 DEK VPS41 CCBE1
ZBTB24 DDHD1 SSC4D ANKRD42 SYDE1 FARS2 DPYSL5 FBLN2 CSRNP1 DENND1A TSPEAR PLA2G15 KIAA1614 ORMDL2 NWD1 LRRK1 EIF5AL1 AIF1L MACF1 COL4A4 FBXO31 NSD1 ERC1 ZMIZ2 KLF8
MLLT6 THUMPD1 LAMB4 TMEM71 ATP2C2 LSM14B PLAT ST3GAL2 RBM22 SNX20 BRF2 BEX4 DRG2 NKX2-5 RIPK4 PLAC4 BCAS4 SP2 PRELID3A PDE7B FRMPD4 CD59 CCNJ TSPAN31 KCNC1
SRRM4 HDAC3 GABRB3 BSDC1 FRMPD2 ADAM22 C11orf21 NRIP3 FBXO21 SMIM5 IPCEF1 GDF2 MAGEC2 PRCC AMMECR1L

Set: hsa-miR-1225-3p
Link: http://www.targetscan.org/cgi-bin/targetscan/vert_70/targetscan.cgi?mirg=hsa-miR-1225-3p
